glucan endo-1,6-beta-glucosidase activity
Candida albicans SC5314, Gene Ontology annotations

Catalysis of the random hydrolysis of (1->6) linkages in (1->6)-beta-D-glucans.

Identifier: GO:0046557
Synonyms: endo-(1,6)-beta-D-glucanase activity
Parent terms: is a beta-glucosidase activity
Aspect: molecular function
Evidence codes: IBA biological aspect of ancestor; IEA electronic annotation

Genes annotated directly (2):
- XOG1 (glucan 1,3-beta-glucosidase): enables, IEA
- CAALFM_C114060WA (17-beta-hydroxysteroid dehydrogenase-like protein): enables, IEA; IBA
